GO term: dorsal appendage formation
Species: Drosophila melanogaster
Database: Gene Ontology annotations
Description: Establishment of the dorsal filaments, elaborate specializations of the chorion that protrude from the anterior end of the egg and facilitate embryonic respiration.
Identifier: GO:0046843
Parent terms: is a developmental process involved in reproduction; is a anatomical structure formation involved in morphogenesis; part of egg chorion assembly
Aspect: biological process
Evidence codes: HMP high-throughput mutant phenotype; IDA direct assay; IEA electronic annotation; IEP expression pattern; IGI genetic interaction; IMP mutant phenotype

Genes annotated directly (54):
- armi (armitage): involved in, IMP PMID:17199040
- asun (asunder): involved in, IMP PMID:24333177
- aub (aubergine): involved in, IMP PMID:17199040; HMP PMID:1783295
- br (broad): involved in, IMP PMID:9409680
- bsk (basket): involved in, IMP PMID:11543614
- bun (bunched): involved in, IMP PMID:9256356
- cact (cactus): involved in, HMP PMID:1783295
- Cad74A (Cadherin 74A): involved in, IDA PMID:18708045
- Cdc42 (Cell division cycle 42): involved in, IMP PMID:11543614
- Cf2 (Chorion factor 2): involved in, IMP PMID:9553046
- cic (capicua): involved in, IMP PMID:16672346
- cni (cornichon): involved in, IMP PMID:10648242
- Cp16 (Chorion protein 16): involved in, IMP PMID:23545328
- dpp (decapentaplegic): involved in, IMP PMID:10648242; IMP PMID:15857915
- ed (echinoid): involved in, IMP PMID:16854971
- Egfr (Epidermal growth factor receptor): involved in, IMP PMID:17008069
- emc (extra macrochaetae): involved in, IMP PMID:16026970
- grk (gurken): involved in, IMP PMID:11782411; IMP PMID:25468939; IMP PMID:9814706
- gus (gustavus): involved in, IMP PMID:12479811
- hep (hemipterous): involved in, IMP PMID:11543614
- Jra (Jun-related antigen): involved in, IMP PMID:11543614
- jvl (javelin-like): involved in, IMP PMID:21989913
- kat80 (katanin 80): involved in, IMP PMID:23545328
- Khc (Kinesin heavy chain): involved in, IMP PMID:24257625
- Klc (Kinesin light chain): involved in, IMP PMID:24531791
- lama (lamina ancestor): involved in, IMP PMID:23545328
- mael (maelstrom): involved in, IMP PMID:24531791
- mask (multiple ankyrin repeats single KH domain): involved in, IMP PMID:11782402
- mirr (mirror): involved in, IMP PMID:16672346; IMP PMID:19641015; IMP PMID:23545328
- N (Notch): involved in, IMP PMID:16223477
- okr (okra): involved in, HMP PMID:1783295
- Pax (Paxillin): involved in, IMP PMID:23545328
- puc (puckered): involved in, IMP PMID:11543614
- Rac1 (Rac1): involved in, IMP PMID:11543614; IEA
- Rac2 (Rac2): involved in, IMP PMID:23545328; IEA
- Raf (Raf oncogene): involved in, IGI with sty PMID:10457022
- RanBPM (Ran-binding protein M): involved in, IMP PMID:18762575
- rasp (rasp): involved in, IMP PMID:24531791
- rl (rolled): involved in, IEP PMID:12963110
- S (Star): involved in, IMP PMID:11782411
- Shark (SH2 ankyrin repeat kinase): involved in, IGI with FB:FBgn0004884 PMID:14602681; IMP PMID:14602681
- shi (shibire): involved in, IMP PMID:23545328
- sktl (skittles): involved in, IMP PMID:24768049
- slmb (supernumerary limbs): involved in, IMP PMID:15857915
- slpr (slipper): involved in, IMP PMID:16888342
- spn-D (spindle D): involved in, IMP PMID:17199040
- spn-E (spindle E): involved in, IMP PMID:17199040
- spoon (spoonbill): involved in, IMP PMID:17492752
- squ (squash): involved in, HMP PMID:1783295
- Sumo (Small ubiquitin like modifier): involved in, IMP PMID:19529778
- Syp (Syncrip): involved in, IMP PMID:23213441
- ttk (tramtrack): involved in, IMP PMID:12490195; IMP PMID:19934014; IMP PMID:23545328
- vas (vasa): involved in, HMP PMID:1783295
- zuc (zucchini): involved in, HMP PMID:1783295
